Organism: Homo sapiens
Source: Harmonizome dataset NURSA Protein Complexes
Set type: protein complex
Association: protein-protein complex associations by identification of protein in complex recovered using IP-MS
Measurement: protein complex by immuno-precipitation followed by mass spectrometry

Genes (156):
DES, ZC3H8, YBX1, EPRS1, ICE2, CCNT1, HSPA5, KHDRBS1, COPZ1, SAR1A, HNRNPM, H2BC10, LMNA, PRDX1, RRM2, PCBP1, SHTN1, NUMA1, ANAPC7, EIF4A2, DDX3Y, RFC3, HSPD1, CDK9, ELOB,
RPL12, ELAVL1, DHX15, DDX21, MAD1L1, AP2M1, GTF3C2, ARAF, TUBB7P, MAP7, ICE1, PARP1, PTBP1, HSPA1B, VIM, GTF3C1, HSPA1L, HSPB1, EXOC3, RIF1, ARHGAP40, CSE1L, GATAD2B, FHL3, TRAFD1,
CCT2, DDX17, RFC5, RPLP0, CPSF3, SMARCB1, U2AF1, SEPTIN9, HSPA2, NCOR1, RBM15, NAT10, TUBB4B, HSPA8, CHD9, RPL7, KPNA1, SMARCA5, NOLC1, TOP2A, EFTUD2, INTS12, AP2A1, LEO1, TBL1XR1,
HCFC1, TRIM21, CDC73, MDC1, TUBB, ZC3H11A, ACTG2, RPL11, RPS3, EIF2B4, SNRPE, SSPOP, ZFP91, RPL13, RPS16, EEF1A2, BBX, POLDIP3, TUBB2A, MLLT1, TARDBP, MATR3, KNSTRN, HNRNPU, DDB1,
DDX5, NOP2, PRPF19, AFF4, RPL22, ELL, DSP, RPS14, GTF2I, HSPA6, CHD8, TUBB6, HDAC3, PSME3, NDRG1, WTAP, H4C1, ARF4, PCBP2, WRNIP1, EAF2, DYNC1LI2, CCAR2, RPL7A, TARS3,
POLD1, FLNA, TCOF1, AP2B1, HNRNPK, HSP90AA1, RPS18, GPS2, RPS8, TUBA3E, TOP1, PACSIN2, TUBA1C, HSP90AB1, RFC4, EEF1A1, EIF4A3, RUVBL2, HDAC1, TRIM29, MKI67, RUVBL1, DDX39A, BAG2, MLLT3,
ELL2, ACTG1, RFC2, EAF1, RACGAP1, AFF1

Gene set: BL5038 (CHD8)
